Gene set: Neuron Embryo Mouse
Species: Mus musculus
Database: Enrichr library CellMarker 2024
Set type: marker genes of a cell type
Resource: http://bio-bigdata.hrbmu.edu.cn/CellMarker/

Genes (18):
Bcl11b, Dcx, Dner, Irx3, Isl1, Neurog1, Neurog2, Ntrk1, Ntrk2, Ntrk3, Pax6, Ret, Runx1, Runx3, Slc17a7, Sox1, Tbr1, Tubb3
